Organism: Mus musculus
Source: Alliance of Genome Resources disease annotations
Evidence codes: IEA electronic annotation; TAS traceable author statement

Associated genes (1):
- Scn4a (sodium channel, voltage-gated, type IV, alpha): implicated, TAS (Scn4a<tm1Ljh>) PMID:18317596; TAS (Scn4a<tm1.1Ljh>) PMID:18317596 | implicated via orthology, IEA based on SCN4A (Hsa)

Disease: hyperkalemic periodic paralysis
An autosomal dominant familial disorder which presents in infancy or childhood and is characterized by episodes of weakness associated with hyperkalemia. During attacks, muscles of the lower extremities are initially affected, followed by the lower trunk and arms. Episodes last from 15-60 minutes and typically occur after a period of rest following exercise. A defect in skeletal muscle sodium channels has been identified as the cause of this condition. Normokalemic periodic paralysis is a closely related disorder marked by a lack of alterations in potassium levels during attacks of weakness. (Adams et al., Principles of Neurology, 6th ed, p1481)
Identifier: DOID:14451
Synonyms: adynamia episodica hereditaria; Adynamia Episodica Hereditaria with or without Myotonia; Familial Hyperkalemic Periodic Paralysis; Gamstorp Disease; Gamstorp Episodic Adynamy; HYPERKALEMIC PERIODIC PARALYSIS TYPE 1
Parent terms: is a familial periodic paralysis
